Relations of Homo sapiens DRD2 in curated interaction databases, through Pathway Commons

DRD2 interacts with ABCA2 (IntAct/BioGRID) [PMID 28298427]; ADGRB1 (IntAct/BioGRID) [PMID 28298427]; ADGRG1 (IntAct/BioGRID) [PMID 28298427]; ADORA2A (IntAct/BioGRID/HPRD) [PMID 12804599, 19632986, 23296780, 29568380, 34361094]; ANKRD28 (BioGRID) [PMID 33961781]; APH1A (IntAct/BioGRID) [PMID 28298427]; ARL1 (IntAct/BioGRID) [PMID 28298427]; ARL6IP6 (IntAct/BioGRID) [PMID 28298427]; ARRB2 (IntAct/BioGRID) [PMID 21256133, 25162404, 32450252]; ATP6V0A2 (IntAct/BioGRID) [PMID 28298427]; ATP6V0C (IntAct/BioGRID) [PMID 28298427]; BCAP29 (IntAct/BioGRID) [PMID 28298427]; BCAP31 (IntAct/BioGRID) [PMID 28298427]; CADPS (HPRD) [PMID 15857609]; CADPS2 (HPRD) [PMID 15857609]; CALM1 (BIND/BioGRID) [PMID 16051151, 28298427]; CALM2 (BIND/IntAct/BioGRID) [PMID 16051151, 19632986, 28298427]; CALM3 (BIND/BioGRID) [PMID 16051151, 28298427]; CAV1 (BioGRID) [PMID 32962859]; CCKBR (IntAct/BioGRID) [PMID 28298427]; CERS1 (IntAct/BioGRID) [PMID 28298427]; CERS2 (IntAct/BioGRID) [PMID 28298427]; CHPT1 (IntAct/BioGRID) [PMID 28298427]; CLDND1 (IntAct/BioGRID) [PMID 28298427]; CLIC6 (BioGRID/HPRD) [PMID 14499480].
DRD2 interacts with CLTC (BioGRID) [PMID 32962859]; CNR1 (IntAct) [PMID 23296780, 28734930]; COLEC12 (IntAct/BioGRID) [PMID 28514442, 33961781]; CRELD1 (IntAct/BioGRID) [PMID 28298427]; DISC1 (IntAct) [PMID 32493513]; DNM1 (BioGRID) [PMID 14709338]; DNM2 (BioGRID) [PMID 14709338]; DRD4 (IntAct) [PMID 21184734]; EGFR (BioGRID) [PMID 28065597]; EPB41 (HPRD) [PMID 12181426]; EPB41L1 (BioGRID/HPRD) [PMID 12181426]; FANCD2 (BioGRID) [PMID 33961781]; FLNA (BIND/DIP/BioGRID/HPRD) [PMID 10692483, 11320256, 11911837, 12181426]; GABBR1 (IntAct/BioGRID) [PMID 28298427]; GABBR2 (IntAct/BioGRID) [PMID 28298427]; GDPD2 (IntAct/BioGRID) [PMID 28298427]; GHITM (IntAct/BioGRID) [PMID 28298427]; GIPC1 (HPRD) [PMID 14617818]; GNAI1 (IntAct) [PMID 28734930]; GNAI2 (HPRD) [PMID 10978845]; GNAI3 (HPRD) [PMID 10978845]; GNAS (IntAct) [PMID 28734930]; GNAZ (HPRD) [PMID 9166747]; GNB1 (IntAct) [PMID 32528175]; GNB5 (BioGRID) [PMID 25162404].
DRD2 interacts with GNG2 (IntAct) [PMID 32528175]; GPR137 (IntAct/BioGRID) [PMID 28298427]; GPR143 (IntAct) [PMID 34361094]; GPR37 (IntAct/BioGRID) [PMID 28298427]; GRIA1 (HPRD) [PMID 15858065]; GRIA2 (HPRD) [PMID 15858065]; GRINA (IntAct/BioGRID) [PMID 28298427]; HRH3 (BioGRID) [PMID 18547596]; HTR2A (IntAct) [PMID 20888323]; KBTBD6 (BioGRID) [PMID 32572597]; KBTBD7 (BioGRID) [PMID 32572597]; KCNJ3 (BioGRID) [PMID 12297500]; KCNJ5 (BioGRID) [PMID 12297500]; KCNJ6 (BioGRID/HPRD) [PMID 12297500]; KCNJ9 (HPRD) [PMID 12297500]; LPAR1 (IntAct/BioGRID) [PMID 28298427]; MDM2 (BioGRID) [PMID 32828283]; MSRA (IntAct/BioGRID) [PMID 28514442, 33961781]; NCS1 (BIND/BioGRID/HPRD) [PMID 12351722, 14709338, 21875085]; NDFIP1 (IntAct/BioGRID) [PMID 28514442]; NDUFV1 (IntAct/BioGRID) [PMID 28298427]; NEFM (BioGRID) [PMID 12122054]; NSF (HPRD) [PMID 15858065]; NTSR1 (IntAct) [PMID 23624386]; OPRM1 (BioGRID) [PMID 31416253].
DRD2 interacts with OXTR (IntAct) [PMID 22824810]; PAQR6 (IntAct/BioGRID) [PMID 28298427]; PAWR (BIND/BioGRID) [PMID 16051151]; PIGG (IntAct/BioGRID) [PMID 28298427]; PLLP (IntAct/BioGRID) [PMID 28298427]; PLPPR3 (IntAct/BioGRID) [PMID 28298427]; PPP1R9B (IntAct/BioGRID/HPRD) [PMID 10391935, 17464283]; PPP6R1 (BioGRID) [PMID 33961781]; PRKCB (BioGRID) [PMID 29054428]; RHBDD2 (IntAct/BioGRID) [PMID 28298427]; RTN1 (IntAct/BioGRID) [PMID 28298427]; RTN3 (IntAct/BioGRID) [PMID 28298427]; RTN4 (IntAct/BioGRID) [PMID 28298427]; SERINC3 (IntAct/BioGRID) [PMID 28298427]; SIGMAR1 (IntAct) [PMID 23637801]; SKP2 (BioGRID) [PMID 34237211]; SLC15A4 (IntAct/BioGRID) [PMID 28298427]; SLC22A17 (IntAct/BioGRID) [PMID 28298427]; SLC35B1 (IntAct/BioGRID) [PMID 28298427]; SLC4A3 (IntAct/BioGRID) [PMID 28298427]; SLC6A1 (IntAct/BioGRID) [PMID 28298427]; SLC6A3 (IntAct/HPRD) [PMID 17380124]; SMIM7 (IntAct/BioGRID) [PMID 28298427]; SNX4 (BioGRID) [PMID 33961781]; SPP1 (IntAct/BioGRID) [PMID 28298427].
DRD2 interacts with SSTR2 (BioGRID) [PMID 17706924]; SSTR5 (HPRD) [PMID 10753124]; SYNGR2 (IntAct/BioGRID) [PMID 28298427]; TF (IntAct/BioGRID) [PMID 28298427]; TMEFF2 (IntAct/BioGRID) [PMID 28298427]; TMEM101 (IntAct/BioGRID) [PMID 28298427]; TMEM11 (IntAct/BioGRID) [PMID 28298427]; TMEM63A (IntAct/BioGRID) [PMID 28298427]; TRAM1 (IntAct/BioGRID) [PMID 28298427]; TRPC1 (BioGRID) [PMID 18261457]; TRPC4 (BioGRID) [PMID 18261457]; TRPC5 (BioGRID) [PMID 18261457]; TSPAN3 (IntAct/BioGRID) [PMID 28298427]; TSPAN7 (IntAct/BioGRID) [PMID 28298427]; TTYH1 (IntAct/BioGRID) [PMID 28298427]; VDAC2 (IntAct/BioGRID) [PMID 30021884]; WDR45 (IntAct/BioGRID) [PMID 28514442]; WFS1 (IntAct/BioGRID) [PMID 28298427]; WLS (IntAct/BioGRID) [PMID 28298427]; YIPF3 (IntAct/BioGRID) [PMID 28298427]; ZDHHC4 (IntAct/BioGRID) [PMID 28298427].
DRD2 is in a complex with DISC1 (CORUM) [PMID 25433637].